# 9130008F23Rik

Organism: Mus musculus
Source: miEAA, NPInter mature

microRNAs (5):
- mmu-miR-1839-3p
- mmu-miR-1961
- mmu-miR-542-3p
- mmu-miR-379-3p
- mmu-miR-98-5p
